Organism: Xenopus laevis
Source: Alliance of Genome Resources disease annotations
Evidence codes: IEA electronic annotation

Associated genes (28):
- ccr2.L (chemokine (C-C motif) receptor 2 L homeolog): marker via orthology, IEA based on CCR2 (Hsa)
- ccr2.S (chemokine (C-C motif) receptor 2 S homeolog): marker via orthology, IEA based on CCR2 (Hsa)
- cd36.L (CD36 molecule (CD36 blood group) L homeolog): marker via orthology, IEA based on CD36 (Hsa)
- cd36.S (CD36 molecule (CD36 blood group) S homeolog): marker via orthology, IEA based on CD36 (Hsa)
- cd40.L (CD40 molecule, TNF receptor superfamily member 5 L homeolog): marker via orthology, IEA based on CD40 (Hsa)
- cd40.S (CD40 molecule, TNF receptor superfamily member 5 S homeolog): marker via orthology, IEA based on CD40 (Hsa)
- cd40lg.L (CD40 ligand (TNF superfamily, member 5, hyper-IgM syndrome) L homeolog): marker via orthology, IEA based on CD40LG (Hsa)
- cd40lg.S (CD40 ligand (TNF superfamily, member 5, hyper-IgM syndrome) S homeolog): marker via orthology, IEA based on CD40LG (Hsa)
- fas.S (Fas cell surface death receptor S homeolog): marker via orthology, IEA based on FAS (Hsa)
- hgf.L (hepatocyte growth factor L homeolog): marker via orthology, IEA based on HGF (Hsa)
- hgf.S (hepatocyte growth factor S homeolog): marker via orthology, IEA based on HGF (Hsa)
- ifng.L (interferon gamma L homeolog): marker via orthology, IEA based on IFNG (Hsa)
- ifng.S (interferon gamma S homeolog): marker via orthology, IEA based on IFNG (Hsa)
- il18.L (interleukin 18 gene 1 L homeolog): marker via orthology, IEA based on IL18 (Hsa)
- il18.S (interleukin 18 gene 1 S homeolog): marker via orthology, IEA based on IL18 (Hsa)
- mbl2.L (mannose binding lectin 2 L homeolog): implicated via orthology, IEA based on MBL2 (Hsa)
- mmp9.2.L (matrix metallopeptidase 9 gene 2 L homeolog): marker via orthology, IEA based on MMP9 (Hsa)
- mmp9.2.S (matrix metallopeptidase 9 gene 2 S homeolog): marker via orthology, IEA based on MMP9 (Hsa)
- mmp9.S (matrix metallopeptidase 9 gene 1 S homeolog): marker via orthology, IEA based on MMP9 (Hsa)
- pms1.S (PMS1 homolog 1, mismatch repair system component S homeolog): implicated via orthology, IEA based on PMS1 (Hsa)
- robo1.L (roundabout guidance receptor 1 L homeolog): marker via orthology, IEA based on ROBO1 (Hsa)
- robo1.S (roundabout guidance receptor 1 S homeolog): marker via orthology, IEA based on ROBO1 (Hsa)
- slit2.L (slit guidance ligand 2 L homeolog): marker via orthology, IEA based on SLIT2 (Hsa)
- slit2.S (slit guidance ligand 2 S homeolog): marker via orthology, IEA based on SLIT2 (Hsa)
- stat4.L (signal transducer and activator of transcription 4 L homeolog): implicated via orthology, IEA based on STAT4 (Hsa)
- tlr2.L (toll like receptor 2 L homeolog): marker via orthology, IEA based on TLR2 (Hsa)
- tlr2.S (toll like receptor 2 S homeolog): marker via orthology, IEA based on TLR2 (Hsa)
- tlr9.L (toll like receptor 9 L homeolog): marker via orthology, IEA based on TLR9 (Hsa)

Further genes annotated to more specific terms (12):
gstm1.S, tnf.S, cfb.L, c3.S, vdr.L, otulin.S, lta.L, vdr.S, lta.S, tnf.L, cfb.S, c3.L

Disease: dermatomyositis
A myositis that results in inflammation located in muscle or located in skin where a skin rash is often seen prior to the onset of muscle weakness. The disease may result from either a viral infection or an autoimmune reaction.
Identifier: DOID:10223
Synonyms: dermatopolymyositis; polymyositis-dermatomyositis; polymyositis with skin involvement
Parent terms: is a polymyositis; is a skin disease; is a connective tissue disease
Child terms with annotated genes: panniculitis (12)
